# Bone Marrow-naive B Cell

Organism: Homo sapiens
Source: Enrichr library Tabula Sapiens
Set type: marker genes of a cell type
Resource: https://tabula-sapiens-portal.ds.czbiohub.org/

Genes (100):
- B2M (beta-2-microglobulin)
- BTG1 (BTG anti-proliferation factor 1)
- CD37 (CD37 molecule)
- CD52 (CD52 molecule)
- CD74 (CD74 molecule)
- CD79A (CD79a molecule)
- EEF1A1 (eukaryotic translation elongation factor 1 alpha 1)
- EEF1B2 (eukaryotic translation elongation factor 1 beta 2)
- EEF1D (eukaryotic translation elongation factor 1 delta)
- FAU (FAU ubiquitin like and ribosomal protein S30 fusion)
- FTH1 (ferritin heavy chain 1)
- FTL (ferritin light chain)
- HLA-B (major histocompatibility complex, class I, B)
- HLA-DPA1 (major histocompatibility complex, class II, DP alpha 1)
- HLA-DRA (major histocompatibility complex, class II, DR alpha)
- HLA-DRB5 (major histocompatibility complex, class II, DR beta 5)
- LAPTM5 (lysosomal protein transmembrane 5)
- MS4A1 (membrane spanning 4-domains A1)
- MT-ATP6 (mitochondrially encoded ATP synthase 6)
- MT-CO1 (mitochondrially encoded cytochrome c oxidase I)
- MT-CO2 (mitochondrially encoded cytochrome c oxidase II)
- MT-CO3 (mitochondrially encoded cytochrome c oxidase III)
- MT-CYB (mitochondrially encoded cytochrome b)
- MT-ND2 (mitochondrially encoded NADH dehydrogenase 2)
- MT-ND3 (mitochondrially encoded NADH dehydrogenase 3)
- MT-ND4 (mitochondrially encoded NADH dehydrogenase 4)
- MT-ND4L (mitochondrially encoded NADH 4L dehydrogenase)
- MT-ND5 (mitochondrially encoded NADH dehydrogenase 5)
- NACA (nascent polypeptide associated complex subunit alpha)
- PTMA (prothymosin alpha)
- RACK1 (receptor for activated C kinase 1)
- RPL10A (ribosomal protein L10a)
- RPL11 (ribosomal protein L11)
- RPL12 (ribosomal protein L12)
- RPL13A (ribosomal protein L13a)
- RPL14 (ribosomal protein L14)
- RPL15 (ribosomal protein L15)
- RPL18 (ribosomal protein L18)
- RPL18A (ribosomal protein L18a)
- RPL19 (ribosomal protein L19)
- RPL21 (ribosomal protein L21)
- RPL23A (ribosomal protein L23a)
- RPL26 (ribosomal protein L26)
- RPL27A (ribosomal protein L27a)
- RPL28 (ribosomal protein L28)
- RPL29 (ribosomal protein L29)
- RPL3 (ribosomal protein L3)
- RPL30 (ribosomal protein L30)
- RPL32 (ribosomal protein L32)
- RPL34 (ribosomal protein L34)
- RPL35 (ribosomal protein L35)
- RPL35A (ribosomal protein L35a)
- RPL36 (ribosomal protein L36)
- RPL37 (ribosomal protein L37)
- RPL37A (ribosomal protein L37a)
- RPL38 (ribosomal protein L38)
- RPL39 (ribosomal protein L39)
- RPL41 (ribosomal protein L41)
- RPL5 (ribosomal protein L5)
- RPL6 (ribosomal protein L6)
- RPL7A (ribosomal protein L7a)
- RPL8 (ribosomal protein L8)
- RPL9 (ribosomal protein L9)
- RPLP0 (ribosomal protein lateral stalk subunit P0)
- RPLP1 (ribosomal protein lateral stalk subunit P1)
- RPLP2 (ribosomal protein lateral stalk subunit P2)
- RPS10 (ribosomal protein S10)
- RPS11 (ribosomal protein S11)
- RPS13 (ribosomal protein S13)
- RPS14 (ribosomal protein S14)
- RPS15 (ribosomal protein S15)
- RPS15A (ribosomal protein S15a)
- RPS16 (ribosomal protein S16)
- RPS18 (ribosomal protein S18)
- RPS19 (ribosomal protein S19)
- RPS2 (ribosomal protein S2)
- RPS20 (ribosomal protein S20)
- RPS21 (ribosomal protein S21)
- RPS23 (ribosomal protein S23)
- RPS24 (ribosomal protein S24)
- RPS25 (ribosomal protein S25)
- RPS26 (ribosomal protein S26)
- RPS27 (ribosomal protein S27)
- RPS27A (ribosomal protein S27a)
- RPS28 (ribosomal protein S28)
- RPS29 (ribosomal protein S29)
- RPS3 (ribosomal protein S3)
- RPS3A (ribosomal protein S3A)
- RPS4X (ribosomal protein S4 X-linked)
- RPS5 (ribosomal protein S5)
- RPS6 (ribosomal protein S6)
- RPS7 (ribosomal protein S7)
- RPS8 (ribosomal protein S8)
- RPS9 (ribosomal protein S9)
- RPSA (ribosomal protein SA)
- TMSB10 (thymosin beta 10)
- TMSB4X (thymosin beta 4 X-linked)
- TPT1 (tumor protein, translationally-controlled 1)
- TXNIP (thioredoxin interacting protein)
- UBA52 (ubiquitin A-52 residue ribosomal protein fusion product 1)
